tRNA export from nucleus
Macaca mulatta, Gene Ontology annotations

The directed movement of tRNA from the nucleus to the cytoplasm.

Identifier: GO:0006409
Synonyms: tRNA export from cell nucleus; tRNA export out of nucleus; tRNA transport from nucleus to cytoplasm; tRNA-nucleus export
Parent terms: is a RNA export from nucleus; is a tRNA transport
Child terms with annotated genes: tRNA re-export from nucleus (1)
Aspect: biological process
Evidence codes: IEA electronic annotation

Genes annotated directly (1):
- XPOT (exportin for tRNA): involved in, IEA
